Human rhinovirus B52 1A
Homo sapiens, Enrichr library Virus-Host PPI P-HIPSTer 2020

Set type: human proteins that interact, or are predicted to interact, with a virus or viral protein
Resource: http://phipster.org/

Genes (9):
- YWHAG (tyrosine 3-monooxygenase/tryptophan 5-monooxygenase activation protein gamma)
- SFN (stratifin)
- ATM (ATM serine/threonine kinase)
- YWHAB (tyrosine 3-monooxygenase/tryptophan 5-monooxygenase activation protein beta)
- NMT1 (N-myristoyltransferase 1)
- YWHAE (tyrosine 3-monooxygenase/tryptophan 5-monooxygenase activation protein epsilon)
- YWHAH (tyrosine 3-monooxygenase/tryptophan 5-monooxygenase activation protein eta)
- YWHAZ (tyrosine 3-monooxygenase/tryptophan 5-monooxygenase activation protein zeta)
- YWHAQ (tyrosine 3-monooxygenase/tryptophan 5-monooxygenase activation protein theta)
